Organism: Arabidopsis thaliana
Source: AGRIS AtRegNet (part 4 of 4)

DAP-seq targets, PMID 27203113, continued:
ATR, ATR2, ATRBP45C, ATRER1A, ATRER1C1, ATRX, ATRZ-1A, ATS1, ATS3, AtS40-3, ATSAC1B, ATSDI1, ATSERAT3;1, ATSIK, ATSMC2, ATTPS6, AtVEX1, ATVPS33, ATX1, ATXR6, ATZW10, AUF1, AUG4, AUG6, AUG7,
AUX1, AVA-P1, AVA-P2, AVA-P4, AVP1, AXL, AXR1, AXR4, AZG2, AZI1, B ALPHA, B120, B160, B73, BAC2, BAG1, BAG2, BAM1, BAM2, BAM3, BAM4, BAN, BAP2, BARS1, BAS1,
BASL, BAT1, BAT5, BBC1, BBD1, BBX12, BBX13, BBX14, BBX15, BBX16, BBX18, BBX19, BBX21, BBX28, BBX29, BBX30, BBX8, BCA3, BCA6, BCAT-1, BCAT4, BCAT7, BCCP2, BCE2, BCP1,
BEE1, BEE2, BEE3, BEH1, BEH3, BEL1, BEL10, BEN1, BETA-OHASE 1, BETA-OHASE 2, BETA-VPE, BFT, BG5, BGAL1, BGAL10, BGAL12, BGAL14, BGAL15, BGAL2, BGAL3, BGAL4, BGAL5, BGAL9, BGLU15, BGLU16,
BGLU17, BGLU19, BGLU2, BGLU28, BGLU31, BGLU40, BGLU41, BGLU46, BGLU47, BGLU7, BG_PPAP, bHLH071, bHLH093, bHLH104, bHLH121, BHLH32, BHLH92, BI1, BIG, BIGYIN, BIK1, BIM1, BIN2, BIP1, BIP2,
BKI1, BLH1, BLH11, BLH2, BLH3, BLH4, BLH5, BLH6, BLH7, BLI, BLT, BME3, BNQ2, BOA, BOB1, BON1, BON2, BON3, BOP1, BOP2, BOR1, BOR4, BOU, BPA1, BPC3,
BPEp, BPM1, BPM3, BPS2, BR6OX2, BRC1, BRCA2B, BRD4, BRG1, BRG2, BRG3, BRH1, BRI1, BRK1, BRL1, BRL2, BRL3, BRS1, BRX-LIKE3, BRXL1, BRXL4, BS1, BSK2, BSK5, BSK6,
BSK7, BSK8, BSL1, BSL2, BT1, BT2, BTI2, BTS, BUBR1, BXL1, bZIP, bZIP16, bZIP19, bZIP2, bZIP23, BZIP27, bZIP3, bZIP4, bZIP42, bZIP44, bZIP5, BZIP53, bZIP58, bZIP6, BZIP60,
BZIP61, bZIP7, bZIP70, bZIP75, BZIP9, BZO1, BZO2H3, BZS1, c-NAD-MDH3, C/VIF1, C2, C4H, CA1, CA2, CAB2, CAD1, CALS1, CalS7, CAM1, CAM2, CAM5, CAM8, CAMBP25, Cand1, CAND1,
Cand3, Cand7, CAP1, CARA, CARB, CASP, CASP3, CASP5, CAT2, CAT4, CAX3, CAX7, CB5-B, CB5-C, CB5-D, CB5-E, CBF1, CBF2, CBF4, CBL, CBL10, CBL2, CBP20, CBR, CBSX6,
CCB1, CCB3, CCD7, CCH, CCP2, CCR1, CCT, CDC20.4, cdc2cAt, CDC48, CDF1, CDF2, CDF3, CDI, CDKB2;1, CDL1, CDPK1, CDPK19, CDPK6, CDPK9, CDPMEK, CDS1, CDS2, CDS4, CDS5,
CDSP32, CDT1, CDT1A, CDT1B, CEF, CEL2, CEL3, CEN2, CENP-C, CEP3, CER10, CER3, CER7, CES, CES101, CESA2, CESA5, CESA6, CF9, CFM2, CGA1, CH1, CHI, CHIL, CHL-CPN10,
ChlAKR, CHR17, CHR34, CHR38, CHR40, CHX10, CHX11, CHX12, CHX18, CHX20, CHX24, chx28, CHX3, CHX9, CIB1, CIB22, CIB5, cICDH, CID12, CID4, CID7, CID9, CIL, CIP111, CIPK1,
CIPK12, CIPK15, CIPK17, CIPK2, CIPK20, CIPK22, CIPK23, CIPK25, CIPK3, CIPK4, CIPK7, CK1, ckl12, ckl5, CKL6, ckl8, CKS1, CKX1, CKX5, CKX6, CKX7, CLA1, CLC-A, CLC-C, CLE1,
CLE11, CLE14, CLE16, CLE17, CLE18, CLE19, CLE2, CLE20, CLE21, CLE22, CLE25, CLE26, CLE27, CLE4, CLE40, CLE41, CLE42, CLE43, CLE44, CLE45, CLE5, CLE6, CLE7, CLE8, CLE9,
CLH2, CLL2, CLO4, CLPB4, CLPP3, CLPR1, CLT1, CLT3, CLUB, CM1, CM3, CML11, CML38, CML42, CMPG1, CMPG2, CMT1, CMT2, CMT3, CNBT1, CNGC1, CNGC14, CNGC15, CNGC18, CNGC8,
CNX1, CO, COAD, COB, COBL7, COI1, COL2, COL5, COL9, COP1, COPT1, COPT3, COPT4, COPT6, COR27, COS1, COX15, CP1, CP29, CPD, CPI1, CPK1, CPK13, CPK18, CPK21,
CPK23, CPK25, CPK29, CPK30, CPK32, CPK5, CPK6, CPL3, CPR1, CPSF160, cPT6, cPT9, CR4, CRC, CRF1, CRF10, CRF11, CRF12, CRF2, CRF3, CRF4, CRK, CRK1, CRK11, CRK14,
CRK18, CRK24, CRK3, CRK38, CRK39, CRK41, CRLK1, CRLK2, CRN, CRR2, CRR3, CRT1, CRU3, CRY1, CRY2, CRY3, CSA1, CSD1, CSD2, CSDP1, CSLA02, CSLA03, CSLA10, CSLA11, CSLB03,
CSLB06, CSLC04, CSLC12, CSLC5, CSLD2, CSLE1, CSLG2, CSN5A, CSN6B, CSP3, CSR1, CSTF77, CSY5, CTEXP, CTR1, CUC1, CUC2, CUC3, CUL2, CUL4, CVP2, CW14, CW9, CWINV2, CXE12,
CXE17, CYC1BAT, CYCA1;1, CYCA2;3, CYCA2;4, CYCA3;3, CYCA3;4, CYCB1;4, CYCB2;1, CYCB2;2, CYCB2;4, CYCB3;1, CYCD1;1, CYCD3;1, CYCD3;2, CYCD3;3, CYCD4;1, CYCD4;2, CYCD6;1, CYCP4;1, CYCP4;2, CYCT1;1, CYP38, CYP5, CYP51G1,
CYP702A3, CYP702A8, CYP704B1, CYP705A1, CYP705A12, CYP705A13, CYP705A24, CYP705A25, CYP705A3, CYP705A32, CYP705A4, CYP705A5, CYP706A1, CYP706A4, CYP706A5, CYP706A6, CYP707A3, CYP708A2, CYP709B1, CYP710A1, CYP710A3, CYP710A4, CYP711A1, CYP715A1, CYP718,
CYP71A13, CYP71A15, CYP71A16, CYP71A24, CYP71A25, CYP71A27, CYP71B12, CYP71B18, CYP71B19, CYP71B21, CYP71B22, CYP71B35, CYP71B36, CYP71B7, CYP71B8, CYP722A1, CYP72A14, CYP72A7, CYP72C1, CYP735A2, CYP76C3, CYP76C6, CYP77A4, CYP77B1, CYP78A5,
CYP78A8, CYP78A9, CYP79A3P, CYP79C2, CYP81D4, CYP81D5, CYP82F1, CYP84A4, CYP86A2, CYP86A4, CYP86A7, CYP86C2, CYP87A2, CYP88A3, CYP89A2, CYP89A5, CYP90D1, CYP94C1, CYP94D1, CYP94D2, CYP96A1, CYP96A3, CYP96A9, CYP97A3, CYP97B3,
CYP98A9, CYS1, CYSD1, CYT1, CYTC-2, CZF1, D27, D6PK, D6PKL1, DA1, DABB1, DAC, DAD2, DAF1, DAG1, DAG2, DAR2, DAR3, DAR6, DAYSLEEPER, DBP1, DCF, DCL1, DCL3, DCL4,
DCP5-L, ddf2, DDI1, DEAR2, DECOY, DEG12, DEG14, DEG15, DEG2, DEG6, DEG8, DEK1, DEL1, DEL2, DELTA-OAT, DER1, DFB, DFC, DFL1, DGAT3, DGK2, DGK4, DGK5, DGK6, DGK7,
DGL, DGR1, DGS1, DHDPS1, DHNAT1, DI21, DIC2, DIM1B, DIN10, DIN11, DIN2, DIN9, DIR1, DIR6, DJ1A, DJ1F, DL1C, DME, DML1, DML2, DML3, DMS11, DMT2, DNMT2, DOF2,
DOF2.4, DOG1, DOGT1, DOR, DOT5, DPA, DPA4, DPB, DPBF2, DPMS3, DR4, DRB3, DREB26, DREB2A, DREB2B, DRIP1, DRIP2, DRM2, DRM3, DRNL, DRP3A, DRP5A, DRT101, DSEL, DSI-1VOC,
DTA4, DUF 10, DUF2, DUF6, DUF8, DUF9, DUR, DVL21, DWA3, DWF1, DWF4, DXPS1, DXR, E12A11, E2F3, EB1a, EBF2, EBP, EBS, EBS3, EBS5, ECA1, ECA2, ECA3, ECH2,
ECHIA, ECIP1, ECS1, ECT1, ECT11, ECT2, ECT3, ECT4, ECT5, ECT8, EDA11, EDA12, EDA14, EDA16, EDA18, EDA2, EDA21, EDA24, EDA3, EDA32, EDA34, EDA40, EDA6, EDA9, EDD1,
EDS16, EDS5, eEF-1Bb1, EEL, EFE, EFR, EFS, EGL3, EGY1, EHB1, EHD1, EHD2, EICBP.B, EIF2 BETA, EIF4A-2, EIF4A1, EIF4E, eIF6A, EIL3, EIN2, EIN3, EIN4, EIR1, ELC-Like, ELF3,
ELF4-L2, ELF4-L3, ELF5A-1, ELF6, ELF8, ELIP2, ELO3, ELP6, EMB1030, emb1067, EMB1080, emb1129, emb1138, emb1187, EMB1241, emb1379, emb1427, emb1441, EMB1444, EMB1467, emb1974, emb1997, EMB2001, emb2170, EMB2279,
EMB2296, EMB2369, emb2458, EMB25, EMB2656, EMB2719, emb2731, emb2734, emb2735, emb2746, EMB2753, EMB2759, EMB2763, EMB2769, EMB2785, EMB2794, EMB2795, EMB2799, EMB3006, EMB3011, EMB3105, EMB3108, EMB3120, EMB3123, EMB3144,
EMB3147, EME1A, EME1B, EMF1, ENDO3, ENDO5, ENODL14, ENODL15, ENODL16, ENODL18, ENODL20, ENODL4, ENODL8, ENODL9, ENP, ENT4, ENT6, EPF1, EPF2, EPR1, EPS1, ER, ERA1, ERCC1, ERD1,
ERD10, ERD15, ERD3, ERD4, ERD5, ERD6, ERF-1, ERF1, ERF104, ERF12, ERF13, ERF14, ERF3, ERF38, ERF4, ERF7, ERF73, ERF8, ERF9, ERG28, ERH3, ERL1, ERL2, ERO2, ERS1,
Erv1, ESC, ESD4, ESE2, ESE3, ESL1, ESM1, ESR1, ET2, ETL1, ETO1, ETT, EXL2, EXL4, EXL5, EXL7, EXO, EXO70A1, EXO70A3, EXO70C2, EXO70D1, EXO70F1, EXO70G1, EXO70H4, EXO70H5,
EXO70H7, EXO84B, EXP26, EXPA1, EXPA10, EXPA11, EXPA12, EXPA14, EXPA15, EXPA17, EXPA19, EXPA22, EXPA23, EXPA4, EXPA6, EXPA8, EXPA9, EXPB1, EXPB2, EXPB3, EXPB6, EXT12, EXT3, EXT4, EXT6,
EYE, F8H, FAB1A, FAB1C, FAB1D, FAC1, FACT, FAD2, FAD3, FAF1, FAF2, FAF3, FAF4, FAH1, FANCM, FAP1, FAP2, FAR4, FAR5, FAR8, FAS1, FAS2, FBA4, FBH1, FBH2,
FBH3, FBH4, FBP, FBS1, FBS4, FBW2, FC1, FC2, FD, FD3, FdC2, FDH, FDM1, FED A, FER1, FES1, Fes1A, Fes1C, Fh5, FH6, FH8, FHL, FHY3, FIB2, FIB4,
FIM1, FIO1, FIP1, FIP37, FKBP13, FKD1, FKF1, FLA11, FLA12, FLA13, FLA14, FLA15, FLA17, FLA5, FLC, FLK, FLP, FLS1, FLS3, FLS6, FMA, FMO, FMO GS-OX1, FMO GS-OX3, FMO GS-OX4,
FMO GS-OX5, FNR2, FOA1, FOLB3, FOLK, FP3, FPF1, FQR1, FRA1, FRA3, FRA8, FRB1, FRD3, FRK1, FRO1, FRO8, FRS10, FRS3, FRS4, FRS7, FRU, FRUCT5, FT, FTIP1, FTRA1,
FTRA2, FTSH12, ftsh4, FTSZ2-2, FU, FUM2, FUR1, FUT12, FUT13, FUT2, FUT3, FWA, FZR2, FZR3, G-TMT, G18E, G2484-1, G3Pp1, G3Pp5, G6PD1, G6PD2, G6PD6, GA1, GA20OX1, GA20OX3,
GA2OX2, GA2OX4, GA2OX6, GA2OX7, GA2OX8, GA3OX1, GA3OX3, GA3OX4, GAD2, GAD3, GAD4, GAE4, GAE5, GAE6, GAF1, GAI, GALS1, GALS2, GALS3, GALT1, GAMT2, GAPA-2, GAS41, GASA1, GASA4,
GASA5, GASA6, GATA1, GATA11, GATA12, GATA13, GATA14, GATA19, GATA20, GATA23, GATA27, GATA3, GATA4, GATA5, GATA6, GATA7, GATL10, GATL3, GATL4, GATL5, GATL7, GAUT1, GAUT11, GAUT12, GAUT14,
GBF6, GC1, GC4, GDCH, GDU2, GDU4, GDU5, GDU6, GEX1, GF14 PHI, GGP1, GGPS1, GGT1, GH3.17, GH3.9, GH9B1, GH9B18, GH9B6, GH9B7, GH9B8, GH9C2, GH9C3, GHS1, GID1A, GID1B,
GID1C, GIF3, GIL1, GILT, GIS, GIS2, GL3, GlcNAc1pUT1, GLIP4, GLK2, GLL22, GLN1;5, GLOX1, GLP7, GLR1.1, GLR1.3, GLR2.2, GLR2.6, GLR2.7, GLR2.9, GLR3.4, GLR3.6, GLTP2, GLU1, GLU2,
GLUR2, GLX1, GLX2-1, GLX2-5, GLYI7, GLYI8, GMI1, GMII, GNA1, GNC, GOA, GolS1, GolS4, GONST1, GONST3, GONST4, GORK, GOS12, GP ALPHA 1, GPAT1, GPAT3, GPAT5, GPAT6, GPDHp, GPK1,
GPP1, GPT1, GPX2, GR-RBP1, GR-RBP3, GR1, GRF1, GRF11, GRF2, GRF3, GRF4, GRF5, GRF6, GRF8, GRF9, GRI, GRP-3, GRP16, GRP17, GRP3S, GRP5, GRP9, GRV2, GRX4, GRX480,
GRXC1, GRXS13, GS2, GSH1, GSH2, GSL03, GSL04, GSL05, GSL09, GSL1, GSL11, GSL12, GSL8, GSO1, GSR2, GSTF10, GSTF11, GSTL1, GSTL2, GSTL3, GSTT2, GSTU11, GSTU12, GSTU13, GSTU15,
GSTU16, GSTU20, GSTU22, GSTU23, GSTU25, GSTU26, GSTU27, GSTU3, GSTU4, GSTU5, GSTU9, GT18, GT2, GTA2, GTB1, GTE7, GTG2, GTL1, GTR1, GulLO2, GulLO3, GulLO6, GulLO7, GUS2, GUS3,
GUT1, GYRA, GYRB2, H2AXA, HA1, HA11, HA2, HA3, HA6, HA8, HA9, HAB1, HAC2, HAE, HAF01, HAG2, HAI1, HAI2, HAI3, HAK5, HAM1, HAM2, HAM3, HAM4, HAP8,
HAT1, HAT14, HAT2, HAT22, HAT3, HAT9, HB-1, HB-12, HB-2, HB-3, HB-7, HB-8, HB1, HB16, HB17, HB18, HB2, HB20, HB21, HB22, HB23, HB24, HB25, HB27, HB30,
HB32, HB33, HB34, HB4, HB5, HB51, HB52, HB53, HB6, HCA2, HCF106, HCF109, HCF136, HCF164, HCF208, HCF243, HCHIB, HCS2, HD2C, HDA05, HDA15, HDA6, HDA7, HDA9, HDG1,
HDG10, HDG11, HDG12, HDG2, HDG3, HDG4, HDG8, HDK, HEB1, HEC2, HEC3, HEI10, HEMA3, HEMG2, HERK1, HEXO3, HFR1, HHP1, HHP3, HIK, HINT 2, HIPP20, HIPP21, HIPP25, HIPP27,
HIR2, HIS4, HISN6B, HK1, HK2, HK5, HKL1, HKT1, HL, HLS1, HMA2, HMA3, HMA4, HMA5, HMG1, HMG2, HMGB1, HMGB3, HMGB5, HMGB6, HMGS, HMT-1, HOL1, HON5, Hop1,
HOS15, HP6, HPL1, HPT1, HR1, HRB1, HSF1, HSF4, HSFA6B, HSFA7A, HSFB2A, HSFB3, HSFB4, HSI2, HSL1, HSL2, HSP1, HSP17.4, HSP70, Hsp70-2, HSP81-2, HSP81-3, Hsp81.4, HSP91, HSPRO2,
HTB2, HUA1, HUB1, HVA22A, HVA22D, HVA22E, HVA22H, HWI1, HWS, HXK1, HXK2, HXK3, HY5, HYL1, HYP1, HYR1, IAA1, IAA13, IAA14, IAA15, IAA16, IAA18, IAA2, IAA28, IAA9,
IAGLU, IAR3, IAR4, IBR10, IBR3, IBR5, ICE1, ICK1, ICK3, ICK5, ICK6, ICL, ICS2, IDD1, IDD11, IDD12, IDD14, IDD16, IDD2, IDD4, IDD5, IDD7, IDH-IV, IDH-VI, IDL1,
IDL4, IDL5, IDN2, IGMT2, IIL1, ILA, ILL1, ILL3, ILL6, ILP1, ILR1, ILR2, ILR3, IMB1, IMK2, IMPA-4, IMPA-5, IMPA-6, IND, INO80, IP5PI, IP5PII, iPGAM1, IPK1, IPK2a,
IPK2BETA, IPS1, IPT1, IPT2, IPT3, IPT7, IPT8, IQD12, IQD13, IQD14, iqd15, IQD16, iqd2, iqd21, IQD22, IQD23, IQD24, IQD25, IQD26, IQD27, IQD28, IQD29, IQD3, IQD30, iqd32,
iqd33, Iqd4, IQD5, IQD6, IREG1, IRT3, IRX12, IRX14, IRX14-L, IRX15, IRX15-L, IRX9, IRX9-L, ISU1, ITN1, ITPK4, J2, J20, J8, JAL23, JAR1, JAX1, JAZ10, JAZ11, JAZ5,
JAZ7, JKD, JMJ18, JR1, JRG21, KAB1, KAC2, KAK, KAN, KAN2, KAN3, KAT1, KAT3, KCO2, KCR1, KCS10, KCS12, KCS19, KCS5, KCS8, KCS9, KEA1, KEA2, KICP-02, KIN11,
Kin3, KINESIN-13A, KING1, KIPK, KLCR2, KLCR3, KMS1, KMS2, KNAT2, KNAT3, KNAT4, KNAT5, KNAT6, KNAT7, KNU, KOR2, KP1, KRP2, KRP6, KT1, KT2, KTF1, KTI1, KUF1, KUOX1,
KUP10, KUP11, KUP5, KUP6, KUP9, LAC1, LAC12, LAC16, LAC7, LAC8, LACS1, LACS3, LACS9, LAG13, LARP1c, LARP6a, LAS, LATE, LAX1, LAX3, LBA1, LBD1, LBD11, LBD15, LBD16,
LBD18, LBD27, LBD29, LBD39, LBD4, LBD42, LBD7, LBD9, LBO1, LCBK1, LCR, LCR12, LCR13, LCR15, LCR16, LCR17, LCR19, LCR23, LCR25, LCR27, LCR29, LCR3, LCR30, LCR31, LCR34,
LCR36, LCR37, LCR39, LCR40, LCR41, LCR42, LCR43, LCR47, LCR48, LCR5, LCR50, LCR57, LCR58, LCR60, LCR62, LCR63, LCR66, LCR67, LCR68, LCR69, LCR7, LCR82, LCR85, LD, LDA,
LDL3, LEC2, LECRKA4.2, LEJ2, LEP, LEW1, LFR, LGO, LGT8, LHCA4, LHCB2.1, LHCB4.2, LHT1, LHT2, LHT7, LHW, LigB, LINC1, LINC2, LINC3, LIS, LNG1, LNG2, LOG1, LOG2,
LOG3, LOG4, LOG5, LOG6, LOJ, LOL1, LOL2, LON1, LOV1, LOX1, LOX3, LOX4, LOX5, LOX6, LP1, LPAT2, LPAT5, LPD1, LPLAT2, LPP2, LPP3, LPP4, LPPepsilon1, LPPepsilon2, LPR1,
LPR2, LpxA, LpxB, LpxD2, LRB1, LRL1, LRL2, LRP1, LRR XI-23, LRX3, LSD1, LSH10, LSH3, LSH5, LSM1B, LSP1, LSU2, LSU4, LTI78, LTL1, LTP, LTP12, LTP2, LTP3, LTP6,
LTPG2, LUG, LUL3, LUL4, LUP1, LURE1.3, LURP1, LYK3, LYM2, M17, MAB1, MAC3A, MAD2, MAF1, MAF3, MAF4, MAG1, MAGO, MAK10, MAKR2, MAKR3, MAKR4, MAKR5, MAKR6, MAM1,
MAML-4, MAN7, MAP2A, MAP2B, MAP3KA, MAP65-5, MAP65-7, MAP65-9, MAP70-1, MAP70-2, MAP70-5, MAPKKK14, MAPKKK15, MAPKKK17, MAPKKK19, MAPKKK20, MAPKKK5, MAPKKK6, MAPKKK7, MAPKKK9, MAPR2, MAPR3, MAX2, MBD13, MBD7,
MBD9, MBF1A, MBF1C, MBR1, MBR2, MC5, MC6, MC8, MCA1, MCM2, MCM5, MCM6, MCM9, MCT1, MDAR4, MEE11, MEE13, MEE15, MEE21, MEE23, MEE29, MEE3, MEE44, MEE47, MEE55,
MEE59, MEE62, MEE66, MEE9, MEF21, MEF29, MEKK1, MEKK3, MEMB12, MENG, MES1, MES10, MES11, MES12, MES14, MES15, MES16, MES3, MES5, MES7, MFDX1, MFDX2, MFP1, MGH3, MGL,
MGP, MGT5, MGT7, MIA40, MIF2, MIM, MIOX5, MIPS3, MIR156a, MIR156c, MIR156e, MIR157a, MIR157b, MIR159a, MIR159b, MIR160a, MIR160b, MIR160c, MIR161, MIR164b, MIR164c, MIR165b, MIR166a, MIR166b, MIR166c,
MIR166d, MIR166e, MIR166f, MIR167a, MIR167c, MIR168a, MIR168b, MIR169e, MIR169f, MIR169k, MIR169l, MIR169m, MIR169n, MIR171b, MIR172a, MIR172b, MIR172d, MIR173, MIR319a, MIR319b, MIR319c, MIR393b, MIR394a, MIR394b, MIR395e,
MIR396b, MIR397a, MIR399a, MIR399c, MIR400, MIR405a, MIR405b, MIR405d, MIR407, MIR408, MIR413, MIR414, MIR417, MIR418, MIR426, MIR447a, MIR472, MIR773a, MIR778, MIR779, MIR822, MIR824, MIR825, MIR831, MIR834,
MIR842, MIR849, MIR858a, MIR862, MIR865, MIR866, MIR867, MIZ1, MKK3, MKK4, MKP1, MKS1, ML1, ML2, MLO1, MLO10, MLO12, MLO13, MLO14, MLO2, MLO4, MLO6, MLO7, MLO8, MLO9,
MLP168, MLP28, MLP31, mMDH1, MMH-1, MMT, MMZ2, MMZ3, MNS1, MNS2, MOB1-like, MOD1, MOR1, MORF9, MOS11, MP, MPK1, MPK10, MPK14, MPK15, MPK18, MPK20, MPK7, MPPalpha, MRD1,
MRH6, MRL1, MRL7, MRLK, MRN1, MRPL11, MS5, MSBP1, mSFC1, MSH3, MSL10, MSL5, MSL6, MSL9, MSR1, MSRB1, MSRB2, MSRB7, MSRB8, MSRB9, MSS1, MSS3, MST1, MT2A, MT2B,
MTACP-1, mtACP2, MTHFR2, mtLPD2, MTM1, MTM2, MTO1, MUB1, MUB2, MUB4, MUB6, MUG6, MUM2, MUR1, MUR4, MUS81, MVD1, MYA1, MYA2, MYB0, MYB100, MYB101, MYB102, MYB104, MYB105,
MYB107, MYB108, MYB109, MYB11, MYB111, MYB112, MYB113, MYB115, MYB116, MYB117, MYB118, MYB119, MYB13, MYB14, MYB15, MYB17, MYB2, MYB21, MYB22, MYB23, MYB26, MYB27, MYB28, MYB29, MYB3,
MYB30, MYB305, MYB31, MYB32, MYB33, MYB34, MYB36, MYB37, MYB4, MYB40, MYB41, MYB43, MYB46, MYB47, MYB49, MYB50, MYB51, MYB52, MYB53, MYB55, MYB58, MYB59, MYB6, MYB61, MYB64,
MYB66, MYB68, MYB69, MYB7, MYB70, MYB73, MYB77, MYB78, MYB79, MYB81, MYB82, MYB84, MYB85, MYB86, MYB87, MYB9, MYB90, MYB92, MYB96, MYB99, MYBC1, MYC2, MYC4, MYR1, NAC001,
NAC004, NAC005, NAC007, NAC010, NAC011, NAC012, NAC014, NAC028, NAC036, NAC044, NAC046, NAC047, NAC048, NAC049, NAC050, NAC052, NAC057, NAC061, NAC066, NAC069, NAC071, NAC073, NAC074, NAC075, NAC077,
NAC080, NAC083, NAC085, NAC088, NAC090, NAC094, NAC095, NAC097, NAC099, NAC100, NAC103, NAC2, NAC3, NAC6, NADK1, NADK3, NADP-ME2, NADP-ME3, NAGK, NAGS2, NAI2, NAK, NAKR1, NAKR3, NAM,
NANA, NAP, NAP1;1, NAP1;3, NAP5, NAPRT1, NAS4, NAT7, NAT8, NCBP, NCED2, NCED3, NCED5, NCED6, NCED9, NCLPP7, NCS1, NDB1, NdhT, NDL1, NDL2, NDPK2, NDT1, NEK1, NEK2,
NEK3, NEK4, NEK5, NEK6, Nek7, NET1A, NET1B, NET1C, NET1D, NET3A, NET4A, NF-YA2, NF-YA4, NF-YA5, NF-YA6, NF-YA9, NF-YB13, NF-YB3, NF-YB7, NF-YB8, NF-YC11, NF-YC6, NF-YC7, NF-YC8, NFU1,
NFU3, NGA1, NGA3, NGA4, NHL2, NHL25, NHL3, NHX1, NHX6, NHX8, NIA2, NIG1, NIK1, NIK2, NIK3, NIMIN-2, NIMIN1, NINJA, NIP1, NIP2;1, NIP3;1, NIP4;1, NIP4;2, NIP5;1, NIT2,
NIT3, NKS1, NLA, NLP7, nMAT1, NMT2, NOI, NOL, NOV, NP1, NP3, NPC2, NPC3, NPG1, NPGR2, NPH3, NPH4, NPQ7, NPR1, NPSN13, NPX1, NPY3, NPY4, NPY5, NRAMP1,
NRAMP2, NRAMP3, NRB4, NRP1, NRPA1, NRPB3, NRPB6A, NRPB8A, NRPB8B, NRPB9A, NRPC2, NRPD1A, NRPD1B, NRPD2B, NRPD4, NRPE7, NRS/ER, NRT1.1, NRT1.5, NRT1.8, NRT1.9, NRT1:2, NRT2.2, NRT2.3, NRT2.4,
NRT2.6, NRT2:1, NSH5, NSP1, NST-K1, NST1, NTL, NTL9, NTMC2T6.1, NTRA, NTT, NTT1, NUB, NUB1, NUC, NUDT11, NUDT17, NUDT18, NUDT20, NUDT22, NUDT4, NUDT8, NUDX15, NUDX25, NUDX27,
NUP1, OBF5, OBP1, OBP2, OBP3, OCT1, OCT2, OEP16-1, OEP7, OFP1, OFP12, OFP13, OFP16, OFP17, OFP2, OFP5, OFP6, OFP7, OFP8, OFP9, OLEO1, OLEO2, OLEO3, OMT1, OPS,
OPT3, OPT5, OPT9, ORA59, ORC3, ORC5, ORP2A, ORP4C, ORTHL, OST1, OTP43, OTP51, OTS2, OVA1, OVA2, OVA4, OVA9, OXP1, OXS2, OXS3, OZS1, P4H13, P4H2, P4H5, P5CS1,
PA2, PA200, PAA1, PAB2, PAB5, PAB8, PAC1, PAD3, PAD4, PAE2, PAH1, PAKRP1, PAL1, PAL3, PAL4, PAN, PANK1, PAO5, PAP1, PAP10, PAP14, PAP17, PAP18, PAP19, PAP2,
PAP20, PAP25, PAP26, PAP28, PAP3, PAP6, PAPS3, PARG2, PARP1, PARP2, PARVUS, PATL1, PBB2, PBC2, PBE1, PBL1, PBP1, PBS1, PC-MYB1, PC1, PCFS4, PCK1, PCN, PCR1, PCR11,
PCR2, PDAT, PDCB1, PDCB4, PDE135, PDE331, PDE340, PDE345, PDF1.5, PDF2.1, PDF2.5, PDIL1-5, PDIL5-3, PDLP1, PDLP3, PDLP6, PDLP7, PDV1, PECT1, PEI1, PELPK2, PEN1, PEN3, PEP, PEPC1,
PERK1, PERK14, PERK3, PERK8, PES1, PES2, PETC, PEX11A, PEX12, PEX6, PFA-DSP1, PFA-DSP2, PFD3, PFI, PFK1, PFK3, PFK5, PFK7, PFT1, PG1, PG2, PGA4, PGDH, PGI1, PGIP1,
PGK1, PGL1, PGL5, PGM, PGM2, PGP1, PGP10, PGR3, PGSIP1, PGSIP3, PHB, PHB3, PHB7, PHL1, PHO1, PHO1;H1, PHO2, PHOT1, PHOT2, Phox3, Phox4, PHR1, PHS1, PHS2, PHT1;1,
PHT1;2, PHT1;3, PHT1;4, PHT1;7, PHT3;3, PHT4;5, PHV, PHYA, PHYB, PHYC, PHYE, PHYLLO, PI, PI-4KBETA2, PID, PID2, PIF3, PIF7, PIL1, PIL2, PIN1, PIN3, PIN4, PIN6, PIN8,
PIP1;4, PIP1B, PIP1C, PIP2;5, PIP2;8, PIP2A, PIP3, PIP5K1, PIP5K2, PIP5K9, PIR121, PIRL1, PIRL3, PIRL4, PIRL5, PIS1, PIT1, PK1B, PK3, PKR2, PLA-I{beta]2, PLA-I{gamma}1, PLAT3, PLC1, PLC8,
PLC9, PLDALPHA1, PLDDELTA, PLIM2b, PLL1, PLL4, PLP4, PLP9, PLR1, PLT1, PLT2, PMAT1, PMD2, PME1, PME3, PME31, PME38, PME44, PME61, PME7, PMEAMT, PMEPCRA, PMEPCRF, PMR5, PMR6,
PMT1, PMT5, PMT6, PNG1, POL, POLD4, POLGAMMA1, POLGAMMA2, POLH, POP2, POP4, POR C, PORA, PP2-A1, PP2-A10, PP2-A11, PP2-A12, PP2-A14, PP2-A2, PP2-A5, PP2-A7, PP2-B1, PP2-B11, PP2-B12, PP2-B15,
PP2-B4, PP2-B5, PP2-B6, PP2A, PP2C52, PP2C74, PPa2, PPa3, PPa5, PPC1, PPC2, PPC3, PPC4, PPCK1, PPDK, PPI1, PPI2, pPLAIIIbeta, PPOX, PPX2, PQL3, PR-1-LIKE, PR5K, PRA1.B2, PRA1.F4,
PRA1.G2, PRAF1, PRE5, PRF1, PRK, PRK2A, PRK4, PRK5, PRK6, PRL, PRL1, PRMT3, PRMT4A, PRMT7, PRN, PROPEP2, PROPEP4, PROT1, PROT2, PRP2, PRP39-2, PRP4, PRP40A, PRP40B, PRR1,
PRR2, PRS, PRSL1, Prx37, PRX52, PRXCA, PRXCB, PRXQ, PRXR1, PS2, PSAD-1, PSAG, PSAO, PSB29, PSBP-1, PSBW, PSD1, PSD3, PSK1, PSK4, PSK5, PSK6, PSKR2, PSL4, PSRP4,
PSRP6, PSS1, PSY1, PSY1R, PTAC4, PTF1, PTL, PTR1, PTR4, PTR6, PUB12, PUB13, PUB15, PUB17, PUB18, PUB19, PUB23, PUB25, PUB26, PUB29, PUB38, PUB4, PUB43, PUB8, PUB9,
PUCHI, PUM10, PUM11, PUM12, PUM13, PUM17, PUM19, PUM3, PUM4, PUM5, PUM7, PUM8, PUM9, PUP18, PUP19, PUP2, PUP3, PUP4, PUP5, PUP6, PUR ALPHA-1, PUT2, PUX4, PWD, PXMT1,
PXY, PYE, PYK10, PYL10, PYL12, PYL4, PYL6, PYR1, QC, QQT2, QRT1, QRT2, QRT3, QS, QUL1, QUL2, QWRF2, QWRF3, QWRF4, RAB1A, RAB7A, RABA1d, RABA1f, RABA1g, RABA1i,
RABA2c, RABA4C, RABG3A, RABG3B, RABG3d, RABH1e, RAC10, RAC2, RAC6, RAD23D, RAD4, RAD50, RAD51B, RAD51C, RAD9, RALFL12, RALFL13, RALFL17, RALFL20, RALFL22, RALFL24, RALFL27, RALFL28, RALFL3, RALFL32,
RALFL33, RALFL4, RALFL5, RALFL8, RAN1, RAN4, RANGAP2, RAP, RAP2.2, RAP2.4, RAP2.6, RAP2.7, RAT5, RAV1, RAX2, RbcX1, RBL, RBL14, RBL2, RBL4, RBL6, RBOH F, RBP1, RBP31, RBP45A,
RBP45B, RBP47A, RBP47C, RBP47C', RCAR1, RCAR3, RCD1, RCE1, RCF3, RCI2A, RCI2B, RCI3, RD19, RD21A, RD21B, RD22, RE2, RECA3, RECQ4A, RECQ4B, REM22, REP, REV, RFC1, RFL1,
RFR1, RGA1, RGD3, RGE1, RGF2, RGF4, RGL2, RGLG2, RGP2, RGXT1, RGXT3, RH39, RHA1A, RHA1B, RHA2B, RHA3A, RHA3B, RHB1A, RHD1, RHD3, RHD6, RHF2A, RHM1, RHS17, RHS8,
RIC10, RIC2, RIC4, RIC7, RIF10, RIN1, RIN4, RING, RIP1, RIP2, RIP3, RIP4, RIP5, RK1, RKD1, RKD4, RKD5, RKF1, RKL1, RKP, RL2, RL4, RLK1, RLK4, RLP14,
RLP18, RLP24, RLP29, RLP37, RLP38, RLP44, RLP46, RLP52, RLP56, RLP7, RMA1, RMA2, RMI1, RNL, RNR2A, ROC1, ROC5, ROC7, ROD1, ROP2, ROP9, ROPGEF10, ROPGEF13, ROPGEF14, ROPGEF2,
ROPGEF3, ROPGEF5, ROPGEF8, ROPGEF9, ROS4, ROT3, ROXY1, ROXY2, RPB5E, RPK1, RPK2, RPL, RPL10B, RPL12-B, RPL23AB, RPN10, RPN8A, RPP4, RPS17, RPS2, RPS28, RPT2, RR12, RR13, RR16,
RR19, RR2, RR21, RR22, RR23, RR24, RR3, RR5, RRC1, RRP41, RRS1, RRTF1, RS31, RS41, RSH1, RSH2, RSL1, RSL2, RSL4, RSR4, RSZ22, RTE1, RTFL12, RTFL13, RTFL15,
RTFL17, RTFL18, RTFL19, RTFL2, RTFL21, RTFL3, RTFL7, RTNLB13, RTNLB3, RTV1, RUB3, RUL1, RUP2, RUS6, RUXF, RVE1, RVE2, RWA1, RWA3, RXF12, SAB, SAC51, SADHU1-2, SADHU2-1, SADHU3-1,
SADHU3-2, SADHU5-2, SAG13, SAG20, SAG21, SAHH2, SAM-2, SAMC1, SAMTL, SAP, SAP130a, SAP18, SAPX, SAR1, SAR1B, SARD1, SARK, SAT32, SAUR36, SAUR9, SAY1, SBH1, SBI1, SBP3, SBT4.12,
SBT5.4, SC3, SCAB1, SCAR2, SCC3, SCI1, SCL1, SCL13, SCL14, SCL3, SCL30, SCN1, SCO2, SCO3, SCP2, scpl10, scpl14, scpl18, SCPL19, scpl20, scpl23, scpl28, scpl31, scpl35, scpl37,
scpl39, scpl41, scpl44, SCPL45, scpl46, scpl47, SCPL7, SCPL9, SCR, SCRL19, SCRL2, SCRL20, SCRL21, SCRL23, SCRL9, SCY1, SD1-29, SD2-5, SDE3, SDG16, SDG21, SDG25, SDG37, SDG38, SDH4,
SDH6, SDH8, SDR1, SDR2, SDR5, SEC, SEC1A, SEC61 BETA, SEC8, SECA2, SEH, SEP4, SERAT2;1, SERAT2;2, SERAT3;2, SERK1, SERK2, SERK5, SESA1, SETH6, SEU, SFC, SFH3, SFP1, SFP2,
SFR2, SFR6, SGB1, SGP2, SGR2, SGR4, SGR5, SGR9, SGT1A, SHA, SHB, SHH2, SHI, SHM4, SHM7, SHN1, SHOT1, SHP1, SHP2, SHS1, SHT, SHV2, SHV3, SHW1, SHY2,
SIAR1, SIB1, SIB2, SIG2, SIGC, SIM, SINAT2, SIP1;2, SIP2;1, SIP3, SK 11, SK15, SK19, SK20, SK3, SK32, SK4, SK8, SKIP2, SKIP5, SKIP6, SKOR, SKS1, sks12, sks13,
sks17, sks18, sks4, sks5, SKS6, SKU5, SLAH1, SLAH3, SLAH4, SLD1, SLK1, SLK2, SLY1, SLY2, SMAP1, SMC2, SMO1-1, SMT2, SMU1, SMZ, SNAP29, SNAP33, SNC4, SNF4, SNOR105,
SNOR77, SNOR95, SnRK1.3, SNRK2.2, SOB3, SOB5, SOG1, SOL1, SON1, SOS2, SOS3, SOS4, SOT7, SP1L2, SP1L3, SP1L4, SP1L5, SPA1, SPA3, SPC98, SPDS1, SPDS2, SPDS3, SPH1, SPI,
SPIK, SPK1, SPL, SPL10, SPL12, SPL14, SPL15, SPL2, SPL4, SPL5, SPL7, SPL9, SPP2, SPPL2, SPPL4, SPPL5, SPS1, SPS1F, SPT, SPX2, SPX3, SQE2, SQE3, SQE6, SQP2,
SR1, SRF1, SRF2, SRF5, SRF6, SRF7, SRF8, SRG1, SRO2, SRO3, SRP2, SRP3, SRS3, SRS5, SRS6, SRT1, SS1, SS3, SS4, SSI2, SSL1, SSL3, ST2A, ST4A, ST4B,
ST4C, STH, STI, STIPL1, STK, STL2P, STM, STN1, STN7, STOP1, STP1, STP2, STP4, STP6, STRS1, STRS2, STT3A, STY46, SUA, SUB, SUB1, SUC1, SUC2, SUC5, SUE4,
SUF4, SULTR1;1, SULTR1;2, SULTR1;3, SULTR2;1, SULTR3;1, SULTR3;4, SULTR4;1, SUMO5, SUP, SUR1, SUS1, SUS3, SUS4, SUS6, SUT2, SUT4, SUVH1, SUVH2, SUVH3, SUVH7, SUVH9, SUVR5, SVB, SVL1,
SVL3, SVL5, SVR7, SWEET11, SWEET12, SWEET13, SWEET2, SWEET3, SWEET4, SWEET6, SWEET7, SWEET8, SWEETIE, SWN, SYN2, SYN3, SYN4, SYP112, SYP122, SYP124, SYP131, SYP23, SYP41, SYP42, SYP52,
SYP61, SYP72, SYTB, SYTD, SZF1, TAA1, TADA, TAF2, TAF4, TAFII15, TAP38, TAS1C, TAT3, TBL1, TBL11, TBL14, TBL2, TBL22, TBL26, TBL28, TBL32, TBL33, TBL34, TBL35, TBL36,
TBL37, TBL39, TBL41, TBL43, TBL9, TBP1, TCH2, TCH4, TCL2, TCP1, TCP11, TCP14, TCP16, TCP20, TCP3, TCP4, TCP5, TCP8, TCP9, TCX2, TDR1, TED4, TEJ, TEL1, TEL2,
TEM1, TES, TET14, TET5, TET6, TET7, TET8, TFIIB, TFIIS, TFL1, TFL2, TGA10, TGA3, TGA6, TGA7, TGA9, TGG1, TGG2, TH7, TH8, THA1, THAS1, THE1, THO1, THO5,
THO7, THX, THY-1, TIC, Tic20-IV, Tic32-IVa, Tic62, TIFY8, TIL1, TIM, TIM17-2, TIM44-2, TIM8, TIM9, TINY2, TIP1;3, TIP2, TIR1, TK1b, TKPR2, TLL1, TLP-3, TLP1, TLP10, TLP11,
TLP3, TLP7, TLP9, TMK1, TMKL1, TMM, TMN1, TMN6, TMT1, TMT2, tny, TOC120, TOC132, TOC34, TOC75-IV, Toc90, TOE2, TOE3, TOM20-3, TOM3, TOP1ALPHA, TOPP2, TOPP4, TOPP5, TOPP6,
TOR, TOZ, TPD1, TPI, TPK1, TPL, TPPD, TPPE, TPPF, TPPG, TPPH, TPPI, TPR1, TPR12, TPR16, TPR2, TPR7, TPR9, TPS04, TPS1, TPS10, TPS11, TPS12, TPS13, TPS2,
TPS5, TPS7, TPS8, TPST, TPX1, TRA2, TRE1, TRFL10, TRFL6, TRFL7, TRIP-1, TRM12, TRM13, TRM14, TRM15, TRM17, TRM18, TRM19, TRM20, TRM21, TRM22, TRM23, TRM24, TRM25, TRM27,
TRM28, TRM31, TRM4, TRM7, TRM8, TRN1, TRN2, TRO, TRP1, TRX1, TSA1, TSD2, TSF, TT10, TT12, TT16, TT5, TT7, TT8, TTG2, TTL, TTL1, TTL2, TTL4, TUA1,
TUB2, TUB5, TUB9, TUBG1, Tudor2, TXR1, U1A, U2.4, U3B, U3D, U49.1, U6acat, UAP56a, UBC10, UBC11, UBC14, UBC2, UBC20, UBC22, UBC23, UBC27, UBC29, UBC30, UBC31, UBC35,
UBC36, UBC6, UBL5, UBP1, UBP11, UBP13, UBP14, UBP15, UBP16, UBP17, UBP18, UBP1A, UBP1B, UBP20, UBP21, UBP22, UBP23, UBP26, UBP27, UBP5, UBP8, UBQ1, UBQ10, UBQ12, UBQ3,
UBQ8, UBQ9, UCC2, UCH3, UCN, UCNL, UCP2, UCP5, UFO, UGD3, UGE1, UGE3, UGE5, UGP1, UGT71B5, UGT71C3, UGT72B3, UGT72E2, UGT73C6, UGT73D1, UGT74D1, UGT74F1, UGT75B1, UGT76C2, UGT78D2,
UGT78D3, UGT84A3, UGT84B1, UGT85A1, UGT85A2, UGT85A7, UGT87A2, UKL2, UKL3, UMAMIT1, UMAMIT10, UMAMIT11, UMAMIT12, UMAMIT14, UMAMIT15, UMAMIT16-psi, UMAMIT17, UMAMIT20, UMAMIT21, UMAMIT22, UMAMIT23, UMAMIT25, UMAMIT28, UMAMIT29, UMAMIT30,
UMAMIT31, UMAMIT32, UMAMIT34, UMAMIT35, UMAMIT4, UMAMIT41, UMAMIT42, UMAMIT45, UMAMIT8, UNE12, UNE2, UNE4, UNE9, UPL1, UPL4, UPL5, UPL7, UPS2, URH1, URO, UTR1, UTR2, UVR3, UVR8, UXS6,
VAD1, VAG2, VAL3, VAM3, VAMP711, VAMP713, VAMP721, VAMP725, VAMP727, VAP27-1, VAP27-2, VCL1, VDAC5, VDD, VEL1, VEL2, VGDH1, VGDH2, VHA-A1, VHA-A2, VHA-A3, VHA-E2, VIIIA, VIN3, VIP4,
VIP5, VIT1, VLN1, VLN2, VLN4, VND1, VOZ1, VPS11, VPS15, VPS22, VPS24.2, VPS26A, VPS28-1, VPS34, VPS35C, VPS41, VPS54, VPS60.1, VSR6, VSR7, VTE5, VTI13, WAK3, WAKL1, WAT1,
WAV2, WAVE2, WAVH1, WCRKC1, WDR55, WES1, WHY1, WHY3, WIH1, WIH2, WIN2, WIP1, WIP3, WIP4, WIP5, WNK1, WNK4, WNK9, WOL, WOX1, WOX11, WOX12, WOX13, WOX14, WOX2,
WOX4, WOX5, WOX7, WOX8, WPP1, WPP2, WPP3, WR3, WRI1, WRI4, WRKY14, WRKY15, WRKY17, WRKY18, WRKY2, WRKY20, WRKY21, WRKY23, WRKY24, WRKY25, WRKY27, WRKY28, WRKY29, WRKY3, WRKY30,
WRKY32, WRKY35, WRKY36, WRKY39, WRKY4, WRKY41, WRKY42, WRKY47, WRKY48, WRKY49, WRKY51, WRKY53, WRKY54, WRKY55, WRKY59, WRKY61, WRKY62, WRKY64, WRKY65, WRKY69, WRKY7, WRKY70, WRKY71, WRKY74, WRKY75,
WRKY8, WRKY9, WUS, XBAT31, XBAT32, XBAT34, XBCP3, XCP1, XCP2, XCT, XEG113, XERICO, XGD1, XIC, XIF, XIG, XIH, XIP1, XK-2, XLG2, XLG3, XND1, XPO1B, XRCC2, XRI1,
XRN4, XTH10, XTH11, XTH14, XTH15, XTH16, XTH20, XTH26, XTH28, XTH29, XTH30, XTH31, XTH32, XTH33, XTH4, XTH7, XTH8, XTH9, XYL1, XYL4, XYP2, YAB2, YAB3, YAK1, YLS5,
YSL1, YSL3, YSL5, YSL8, YUC1, YUC10, YUC2, YUC3, YUC4, YUC5, YUC6, YUC8, YUC9, YY1, ZAC, ZAT, ZAT11, ZAT6, ZCF125, ZCF37, ZEU1, ZF14, ZFN1, ZFN3, ZFP1,
ZFP3, ZFP4, ZFP7, ZFP8, ZIF1, ZIFL1, ZIFL2, ZIGA4, ZIM, ZIP1, ZIP3, ZIP5, ZIP6, ZIP7, ZIP8, ZML1, ZPR1, ZPR2, ZPR3, ZPR4, ZR3, ZTL, ZW2, ZW9

Transcription factor: BBX31 (AT3G21890)
